Kinase: CDK20 (cyclin dependent kinase 20)
Species: Homo sapiens
Database: KEA3, GTEx.coexp library
Content: genes co-expressed with the kinase across GTEx samples

Co-expressed genes (300):
ABCB8, ABCB9, ABHD8, AGBL4, AHI1, AHI1-DT, ALK, AMZ2P1, ANKRD19P, ANKRD24, ANKRD34C-AS1, ANKRD42, ANKRD45, ANKRD54, AP2B1, AP2M1, AP3D1, ARHGAP33, ARHGEF11, ARL6, ASTN1, ATAT1, ATCAY, ATG13, ATP8A2,
ATRNL1, AZIN2, B9D1, BAIAP2-DT, BBS1, BBS5, BEX1, BEX2, BEX3, BEX5, BRD3OS, BRD8, BSCL2, BSDC1, BTRC, C16orf46, C20orf96, CALM2, CALM3, CCDC181, CCDC184, CCDC24, CCDC30, CCDC74A, CCDC74B,
CDH12, CDK5R2, CDKL2, CDRT4, CELF3, CELF6, CENPS, CEP126, CEP43, CFAP119, CFAP298, CFAP36, CFAP91, CHCHD6, CHD5, CIBAR1, CLBA1, CLCN6, CNNM1, COPRS, CPEB1, CPT1C, CRMP1, CSMD1, CSRNP2,
CSRNP3, CSTPP1, CYP51A1-AS1, DCTN1, DDX24, DDX25, DENND6B, DHX30, DISP3, DLGAP2, DNAH6, DNAH7, DNAL1, DNAL4, DNALI1, DOC2A, DOCK3, DPCD, DPP10-AS1, DPY19L2P4, DRC4, DTX3, DYNC2LI1, DZANK1, DZIP1,
DZIP3, EHMT2, ENTPD6, EPHA10, ERICH3, EXTL3-AS1, FAM135B, FAM169A, FAM184A, FAM227A, FBXL19, FBXL2, FBXO15, FBXO21, FZR1, GABRB3, GABRG3, GATD1, GNL1, GPR61, GPRASP1, GPRASP2, GRIK5, GTF2F1, HAR1B,
HSDL1, HYDIN, IFT140, IFT172, IFT22, IFT27, IFT38, IFT46, IQCE, KCTD13, KIF3A, KIF3B, KIFAP3, KLHDC3, KLHDC9, KNDC1, KSR2, L3MBTL1, L3MBTL2, LINC00665, LINC00908, LMLN, LONRF2, LRRC37A3, LRRC56,
LRRC73, LRRTM3, LZTFL1, MAGED1, MAGEH1, MAP6, MAP9, MAPK10, MCF2, MDH1B, MELTF-AS1, MIAT, MIMT1, MIR770, MOK, MORN2, MORN4, MSI1, MTA3, NAALAD2, NAT14, NLK, NME5, NOL4, NPM2,
NRSN2, NT5C3B, NUDT10, NUDT11, NYAP1, OSCP1, P4HTM, PABPN1, PACRG, PAK3, PARD6A, PARP6, PDXK, PEBP1, PEG10, PEG3, PHC1, PHF1, PHF21B, PI4KA, PIERCE1, PIGQ, PJA1, PLCH1, PNMA1,
PNMA3, PNMA8A, PODXL2, POMT1, PPM1E, PPP1R37, PRR36, PTOV1, PTPA, PTPRN, PTPRN2, PWWP3A, RAB36, RABL2B, RETREG2, RHBDD2, RIC3, RIMBP2, RIMS2, RING1, RNFT2, RPGRIP1L, RUFY3, SARAF, SCAMP5,
SCG5, SCNN1D, SEMA4F, SERP2, SEZ6L2, SGSM2, SLC22A17, SLC25A14, SLC4A8, SLC6A17, SMIM10L2A, SNAP47, SPATA7, SPEF2, SRSF12, SSX2IP, STK33, STK36, STPG1, SUGP2, SUPT5H, SVOP, SYN3, SYNGAP1, SYT14,
SYT16, SYT5, TCEA2, TCEAL2, TCEAL5, TCEAL6, TCF25, TDRP, TERF2IP, TLCD3B, TMEM130, TMEM179, TMEM198, TMEM25, TMEM8B, TMEM9, TNPO2, TP53BP1, TRIM37, TRO, TSNAXIP1, TSPYL2, TSPYL5, TTC3, TTC8,
TUB, TUSC3, UNC119B, UNC13A, UNC5D, UNC79, USP11, VAMP2, WASF1, WDR17, WHRN, ZFHX2, ZFR2, ZMYM3, ZNF177, ZNF334, ZNF415, ZNF607, ZNF610, ZNF667, ZNF667-AS1, ZNF711, ZSCAN1, ZSCAN18, ZSWIM5
